nuclear envelope assembly variant early emb
Caenorhabditis elegans, WormBase phenotype annotations

Nuclear envelope does not reassemble properly.

Identifier: WBPhenotype:0001139
Parent terms: is a nucleus defective early emb; is a nuclear envelope organization variant

Genes whose perturbation gives this phenotype (36):
- ran-2 (Ran GTPase-activating protein 2): (RNAi) WBPaper00005637
- F33D11.10 (RNA helicase): (RNAi) WBPaper00005599
- pcn-1 (Proliferating cell nuclear antigen): (RNAi) WBPaper00005599
- mcm-6 (DNA replication licensing factor mcm-6): (RNAi) WBPaper00005599
- ran-3 (Regulator of chromosome condensation): (RNAi) WBPaper00005599; (RNAi) WBPaper00005637
- npp-9 (Nuclear Pore complex Protein): (RNAi) WBPaper00005599; (RNAi) WBPaper00005637
- ima-2 (Importin subunit alpha-2): (RNAi) WBPaper00005599; (RNAi) WBPaper00005637
- lmn-1 (Lamin-1): (RNAi) WBPaper00005172
- mcm-5 (DNA replication licensing factor mcm-5): (RNAi) WBPaper00005599
- cdc-5L (Cell division cycle 5-like protein): (RNAi) WBPaper00005599
- rnr-1 (Ribonucleoside-diphosphate reductase large subunit): (RNAi) WBPaper00005599
- top-2 (DNA topoisomerase 2 top-2): (RNAi) WBPaper00005599
- paa-1 (putative serine/threonine-protein phosphatase PP2A regulatory subunit): (RNAi) WBPaper00038325
- mfap-1 (Microfibrillar-associated protein 1): (RNAi) WBPaper00005599
- let-92 (Serine/threonine-protein phosphatase 2A catalytic subunit): (RNAi) WBPaper00038325
- lig-1 (DNA ligase 1): (RNAi) WBPaper00005599
- ran-1 (GTP-binding nuclear protein ran-1): (RNAi) WBPaper00005599; (RNAi) WBPaper00005637
- npp-8 (Nucleoporin Nup133/Nup155-like C-terminal domain-containing protein;Nucleoporin Nup133/Nup155-like N-terminal domain-containing protein;Nucleoporin_N domain-containing protein): (RNAi) WBPaper00026834
- lpin-1 (LNS2/PITP domain-containing protein): (RNAi) WBPaper00033438
- baf-1 (Barrier-to-autointegration factor 1): (allele) WBPaper00028895; (RNAi) WBPaper00028895
- sds-22 (Protein phosphatase 1 regulatory subunit SDS22 homolog): (RNAi) WBPaper00005599
- pold-1 (DNA polymerase delta catalytic subunit): (RNAi) WBPaper00005599
- dut-1 (dUTP diphosphatase): (RNAi) WBPaper00005599
- mix-1 (Mitotic chromosome and X-chromosome-associated protein mix-1): (RNAi) WBPaper00005599
- rfc-1 (Replication factor C subunit 1): (RNAi) WBPaper00005599
- cyb-3 (G2/mitotic-specific cyclin-B3): (RNAi) WBPaper00005599
- vrk-1 (Serine/threonine-protein kinase VRK1): (RNAi) WBPaper00005599; (RNAi) WBPaper00028895
- rpa-1 (putative replication factor A 73 kDa subunit): (RNAi) WBPaper00005599
- atad-3 (ATPase family AAA domain-containing protein 3): (RNAi) WBPaper00005599
- rnr-2 (Ribonucleoside-diphosphate reductase small chain): (RNAi) WBPaper00005599
- mel-28 (Protein mel-28): (RNAi) WBPaper00005599; (RNAi) WBPaper00028457; (RNAi) WBPaper00028456
- mcm-7 (DNA replication licensing factor MCM7): (RNAi) WBPaper00005599
- npp-19 (Nucleoporin NUP35): (RNAi) WBPaper00032497
- cin-4 (DNA topoisomerase-like protein cin-4): (RNAi) WBPaper00005599
- syx-4 (Putative syntaxin-4): (RNAi) WBPaper00003608
- imb-1 (Importin N-terminal domain-containing protein): (RNAi) WBPaper00005637
